Organism: Gallus gallus
Source: Gene Ontology annotations
Aspect: biological process
Evidence codes: IBA biological aspect of ancestor; IEA electronic annotation; ISS sequence or structural similarity

Genes annotated directly (6):
- ELOVL2: involved in, IEA; IBA
- ELOVL4: involved in, IEA
- ELOVL5: involved in, IBA
- ELOVL6: involved in, IEA; ISS
- ELOVL7: involved in, IEA
- HSD17B12 (hydroxysteroid (17-beta) dehydrogenase 12): involved in, IEA

GO term: fatty acid elongation, saturated fatty acid
Elongation of a saturated fatty acid chain.
Identifier: GO:0019367
Parent terms: is a fatty acid elongation
